Disease: spastic ataxia 1
Species: Xenopus tropicalis
Database: Alliance of Genome Resources disease annotations
Description: A spastic ataxia characterized by early-onset cerebellar ataxia, spasticity, pyramidal syndrome and peripheral neuropathy, has material basis in autosomal dominant inheritance of heterozygous mutation in the VAMP1 gene on chromosome 12p13.
Identifier: DOID:0050772
Synonyms: spastic ataxia 1, autosomal dominant; SPAX1
Parent terms: is a autosomal dominant disease; is a spastic ataxia; is a hereditary spastic paraplegia
Evidence codes: IEA electronic annotation

Associated genes (1):
- vamp1 (vesicle associated membrane protein 1): implicated via orthology, IEA based on VAMP1 (Hsa)
